# MP_ABNORMAL_STRIA_VASCULARIS_VASCULATURE_MORPHOLOGY

Organism: Mus musculus
Source: MSigDB 2026.2.Mm, Mammalian Phenotype Ontology

any structural anomaly of the blood vessels supplying the stria vascularis in the cochlea of the inner ear

Members (9):
Scarb2 Ndp S1pr2 Tspan12 Gjb6 Fas Fzd4 Kit Col4a3

Exact source: MP:0004368
